Organism: Homo sapiens
Source: Harmonizome dataset DisGeNET Gene-Disease Associations
Set type: disease
Association: gene-disease associations curated from genetic association studies
Measurement: genetic association by data aggregation from genome-wide association and other genetic association studies

Genes (20):
GPT, NRCAM, NPM1, ALB, NTS, SPINK1, UGT1A9, ANGPT2, HNF1A, KRT7, FTCD, AFP, CCND2, KRT19, ANGPT1, CTNNB1, SOCS1, FHIT, SLC10A1, GLUL

Gene list: Focal Nodular Hyperplasia
Link: https://www.disgenet.org/browser/0/1/0/C0333980
